# OUMS-23

Organism: Homo sapiens
Source: Harmonizome dataset Klijn et al., Nat. Biotechnol., 2015 Cell Line Gene Expression Profiles
Set type: cell line
Association: gene-cell line associations by differential expression of gene across cell lines
Measurement: gene expression by RNA-seq

cell line derived from large_intestine (Cancer Cell Line Encyclopedia)

High expression (1153):
C11orf16, WFIKKN1, RHOU, DGKD, TMEM131, NUDT15, ZNF813, GPR75, LIG3, TPM3P9, DOCK9, ZNF587, TTLL4, PSMD6-AS2, RBM26, NPIPB3, DYSF, SF3B1, LOC729603, CCDC17, LRRC37BP1, ABCG2, RYBP, KPNA3, ZNF852,
ATP11A, CRYBG2, DCUN1D3, LSMEM1, ACIN1, SLC2A3, ATIC, ARRB1, SLC4A3, SLC7A5P2, RRN3P3, TCF7L1, ZNF761, SLC60A2, SLC16A1, PI4KAP1, MIR2110, GARIN1A, PABPC1L, PDIA5, NANOS1, STX3, UBFD1, WASH2P, CLCN6,
NUFIP1, NLRP1, SMG1, RBM19, RNF44, PIK3C2A, FABP3, AURKC, BICRA, FLVCR2, PPM1H, SP6, H19, IQGAP2, FRMD4B, NRN1L, BAMBI, RAB43, RAB11FIP4, NR6A1, HOOK2, S100A3, DRC2, NPPA-AS1, JCAD,
PHKG2, WASHC1, MTPAP, SUCLA2, RPL23AP64, UBALD1, LRIG2, ENC1, COA7, PTK7, CUL4A, MYBBP1A, ZNF525, GNG13, PROSER1, PSEN2, ZNF845, ALG1L2, ALG11, SPRN, DNAH3, CRY2, CHAD, MYH10, ZNF79,
STK11IP, PI4KAP2, ZNF445, AAMP, ZNF205, MIR1914, SLC22A23, SNORD49A, FAM76A, ETV3, PHLDB3, STAB2, IDH1, PPP1R26-AS1, GLYR1, SMG1P3, ELAC2, KAT14, NUP133, HIC2, CREBBP, COG6, NFAT5, GPATCH3, MYO7A,
POU2F1, LOC100130548, NAA35, MNMIP1, DECR2, EXOC8, CAPN15, SETD1A, PRSS36, MSX1, YJEFN3, ACKR2, IL18BP, ZSCAN16, SERAC1, SLC6A6, DCTN5, MPIG6B, NEURL4, NUDT4, SLC22A1, CENATAC, ARHGAP12, DNMT3B, ACTA1,
PELP1, FBXL19, ZNF611, OBSCN, EME2, JARID2, EZR, TAF1A, URB2, BCS1L, CCDC142, RAB17, NAXD, RALBP1, LOC100507346, UTP14C, LOC652276, PTPRG, PALM2AKAP2, CYP3A7, MIR647, BORCS6, ANKRD10-IT1, SLC2A1, CHRNA10,
ZNF589, B3GNT2, ATG9B, NPPA, UMPS, SLC2A8, PTCH1, SERINC5, PSMD11, MIR4639, DNMT3A, LOC100128130, OTUD3, SMG1P1, TRIM27, RBM15, TRIM11, PPP1R21, ANKRD10, WAC, QPRT, KDM1A, MIR3176, SLC29A2, SRRM2,
KCNJ14, HARS2, PKP2, KSR1, LYPLA2, RESF1, AMT, ZNF765, BCL2L12, TSC1, COG3, SNORD103B, IGF2R, MED12L, UCKL1-AS1, THOC1, WLS, ANKS3, PTCHD3P1, DHX36, EPC1, DDX31, HOXC6, RHOT2, BRPF3,
ZNF468, CCNT2, SLC35F5, ORC2, MYLIP, ZFHX3, MAP3K8, OSBPL11, KCNRG, ARID3A, MSANTD2, LINC02901, RSKR, IRF3, GET4, ZNF205-AS1, SUGT1, NVL, SPACA6, RYR1, MBNL3, RAD23B, FAM222B, AHDC1, TSSK4,
GAB2, KIAA1958, AKAP13, CYB5D1, CCDC150, PDZD2, MYH15, GIGYF2, ZNF33A, RHBDF1, DHX34, LASP1, SNAPC4, CAB39L, SSC4D, LOC100288123, AGO3, KIF22, TGFBR1, GOSR1, DDI2, CRAMP1, ACVR1B, ATG14, LRCH1,
ZBTB34, SLC66A1, POMT2, LOC100506518, GRHL3, MAPK15, POLR3E, FBXL19-AS1, BAZ2A, TPT1-AS1, DNAJC15, PLPP3, ZNF200, ZNF578, RASGRP1, WDR24, CCNY, KIF5B, LOC100131132, PUM1, WASH3P, TRIM6, SOX13, ZNF326, SKP2,
TUBB2A, LOC100506458, MIR1915HG, ABCD4, MORN3, STK24, CATSPERG, LOC732360, CGN, KDM5B, METTL22, TDG, BMP4, TEAD4, RAPSN, RAB20, E4F1, EBLN2, SLC7A7, FUS, SPRYD7, SNORD23, KIF17, PCNX2, CCDC186,
TSC22D1-AS1, QTRT2, METTL8, DNASE1, SNORA64, TEAD3, SEMA4C, ATXN7, DCUN1D2, ITSN1, CFAP45, ANKS1A, KDM6B, TAOK2, ETV3L, PHACTR2, NAA16, RPL32P3, TRIM13, COPB2, ALOX12, ZNF213-AS1, USP24, CDC14A, METAP1D,
ZNF235, ZNF707, ABCF1, CLASRP, ALX3, SNORD74, RYK, ZNF28, HSPA4, TBC1D17, CHTF18, ZDHHC18, TPD52L1, POTEKP, SRCAP, PLD2, BANP, LRRC47, USP14, MAGI1, SSB, STON1-GTF2A1L, CLUHP3, MIR570, MIR17HG,
APOE, PDE4D, NLK, SERHL, OBSL1, AGER, TOB2, NOTUM, INO80D, SHQ1, TGFBR3, GTF3C2-AS1, SLC16A8, DIS3, NPIPB11, SH3BGRL2, PMM2, LOC100506504, UTP6, LTB4R2, CUL2, TMEM88, CTNND1, ZNRF3, STT3B,
SPRTN, IGF2BP2, LTB4R, SFXN5, GRIN2D, GTF2E1, YAP1, EIF2B4, SLC7A8, ZC3H13, DCAF4, BNIPL, NCK2, LRRC61, PGAP6, ACTR3C, NF1, MRS2, TPP2, KATNIP, PYM1, GMPPA, TMX2-CTNND1, BRCA2, TMEM51-AS1,
MTRF1, ADAMTSL4, BCL9, GTF3C2, CNOT3, LOC171391, GYS1, MRPS9, UBE4B, NAPG, PNKP, GJC2, WBP4, FUBP3, DHDDS, CLP1, TRIM6-TRIM34, DNAH14, COG2, MIIP, SYT7, SHTN1, SEPTIN8, RFX1, SUSD2,
DNLZ, RRBP1, GCNT7, HEATR1, AXIN2, SUPT20H, CEP85, ZNF283, ZNF664-FAM101A, FLACC1, MIR1304, SMAGP, PRDM10, HPDL, AAK1, MPP7, GXYLT2, EDRF1, SLC5A3, CEMP1, ING5, SRGAP2, CTDSPL, WDR12, SLC8B1,
ZNF142, ALS2, BEND3P3, PER1, PGP, AGL, TNFRSF25, PPT2-EGFL8, SMARCAL1, FNBP1L, PTOV1-AS1, SPSB3, ERCC6, RBMS1, ATP2B1, GABARAPL1, RNFT2, EGFL8, REXO2, ARID3B, C1orf35, IGF2BP1, LMBR1L, GSTP1, PDZD7,
LOC100287497, GNPDA1, POLQ, FTCD, SLC5A6, MIGA2, NUP43, PTPRG-AS1, HNRNPU, SETD4, ING1, IGSF9, VIL1, ZNF785, RCC1, MPZL1, TACC2, ZNF888, GPN2, SNORD103A, ACTR5, SAMD4A, SNORD57, NOS3, AGAP6,
NAA60, CKMT2, PAQR6, SLC16A4, PSTPIP2, SAXO4, AMHR2, UTP25, PPP1R2, TRIM45, MINDY2, LINC00310, RAD52, ESPL1, TENT5B, ZBTB10, VWA8, SULT1A2, SMG7, TBX19, PLCB2, PIK3R4, TMEM63A, HPD, VANGL2,
TNIK, PPT2, KPNA1, MDN1, STON1, SIK3, KNOP1, AMDHD2, ZNF248, AURKAP1, U2AF2, FAM193B, NFE2, SOX15, PTBP1, CCNK, TFCP2, FAM186B, ZNF137P, INAVA, SFPQ, PACSIN3, PKD1L2, SETD1B, LOC644961,
LMTK3, ACTR3, PHKG1, ZBTB40, SOCS1, KAT8, MB21D2, NFRKB, ATG4B, MTG1, VTN, ZNF496, SDHAP2, POLDIP2, NUFIP2, TIGAR, TARBP2, EPB41L4B, SMCR8, TYRO3, DIDO1, TYW5, PDPK1, ALAD, COX7A1,
DTX4, FOXO1, GGA2, VMA12, PIKFYVE, ADCY10, KBTBD6, CCNE1, SLC11A2, ATP2A1, ZNF600, SPTBN5, NPIPB5, DNAJC11, PTPRU, PLAC8L1, BTBD19, STRIP1, SPNS1, LOC100507547, GAPDHS, UNKL, RPSAP9, PLEKHA8, PWWP2B,
PRPF19, DENND2B, MDC1, PCID2, ME1, REPS1, FTH1, SCUBE3, LINC01176, SLC20A2, ARGLU1, TULP4, ZNF701, SNHG4, LRIG3, LOC100129924, PFAS, FGF18, EPC2, ROR1, C1QTNF12, TPTE2P5, TSNAX-DISC1, SH3BP4, CPAP,
PYGM, MXRA8, DLG5, ZNF808, ZNF641, RGL3, H3C4, TFG, SVIL, CAD, POU5F1, KHDRBS3, GCN1, SLC38A9, CYP2D6, BRICD5, UPF3A, DNASE1L2, PER2, MKNK1-AS1, ARPC2, DGKZ, PRSS23, DNHD1, GTF2H4,
ARAP1-AS2, CNOT11, XPO5, SNORD62B, RGL2, LOC100506472, ATAD3B, KLC4, FAM86HP, TET3, USP28, PDXDC2P, RCC2, TMEM150A, LINC00641, SMARCA2, SLC13A3, CFAP44, PIWIL4, SPHK2, CLDN20, MERTK, CCNYL1, DDX46, SYNGAP1,
CAMK2G, CDK8, ZNF703, GPATCH2, SMAD5-AS1, SLC25A34, ZNF552, MIR600HG, SNORA48, RPE, EIF4EBP2, ITGB5, LOC100134822, ZGLP1, ARID1A, FMNL2, SLC5A10, GATA2, CDH26, FRAS1, SMG5, U2SURP, SNRPN, ZNF786, ABCC5,
ZMYND8, MUC6, SIX4, ACVR2B, TEAD1, IBA57, ZXDC, KIF26B, CELF1, YOD1, MYLK3, AKAP5, PRR5, ARHGEF7, WDR77, MIR4517, SNURF, ARFIP2, ZBTB1, EHMT1, PCSK7, PLXND1, WDR27, SACK1G, CD160,
RIF1, C6orf132, H2AC7, AKAP8, PLEKHG5, ABCB8, GSPT1, C1QTNF6, ZNF281, SUPT5H, TRIM28, XRCC5, NUP160, LOC100506860, KBTBD7, AP2A2, NPFF, SH2B1, ZNF638-IT1, NBEAL1, NINL, CDYL, MYPOP, PSMD6, HMGCR,
HNRNPK, GNAT2, WDR90, SMPDL3A, ANAPC1, SMYD2, PARP1, KREMEN2, ADM5, DOP1B, SRGAP2B, LOC100506235, DISC1, RREB1, ZNF143, RASL11B, SNAP47, ERF, SAFB2, HDAC7, ZPR1, TAF4, MRPS6, PRSS8, MINAR1,
KCNAB1, RFK, PNN, TUBB2B, LAG3, LDHAL6A, GLB1L, MED13L, KMT2D, MSI2, RYR3, UTP20, TANC1, SEC24A, CLCN5, RAB3GAP1, MIR4723, PLXNA1, KRT18, SLC2A1-DT, CDK18, LAMA5, GSK3B, CMYA5, DRC10,
GRAMD2A, C1orf174, NEK3, CEP104, SENP3-EIF4A1, DCP2, NOSTRIN, GXYLT1, WRAP53, FBXO46, TRIM24, GUCA1B, GNAQ, NKTR, CYP2D7, ARHGAP44, ZNF346, TRPM7, CTNNB1, ACSF2, HINFP, USP54, ATG16L1, ZNF702P, ARFGAP1,
PTS, UBE3D, IL17RD, FBXO30, YY1, PIAS4, RASGRF2, ZNF778, LYG1, SUCO, NDOR1, CCDC78, RRP7A, ZNF175, ZNF850, ZNF767P, GRIP2, PIM1, TSACC, LOC100506596, AGO1, CNKSR1, TVP23C, SLC25A36, LOC441124,
F11R, ARHGEF26, EBPL, CEP43, PPP4R2, GPALPP1, TGM1, TFAP2C, DAG1, GDPD5, SLC25A13, MINK1, ZNF384, NECTIN2, SURF6, NDRG2, TUBD1, A4GALT, GTF3C1, KCTD5, LOC100130950, LOC399900, MRPS34, NAA40, TNRC6A,
EXOSC10, DDX39B, EEF2K, SYDE2, BRWD1, LOC90834, KDM8, SLC13A4, ZNF207, THSD1P1, CLEC16A, LATS1, EIF4A1, RPS15AP10, KRT8, CDV3, TSLIG2, LOC100505870, TEP1, PPFIA3, PODXL, ACSL3, POLR1A, N4BP2L2-IT2, SHROOM1,
DRC3, PDCL3P4, NFE2L3, PPP1R13L, TCAF1, SQLE, NCK1, NUAK1, KALRN, CDKN1C, SON, PVRIG, FAM53C, EYA3, MAML1, C2orf92, TARDBP, SNORA10, ZFYVE26, CDRT4, TMEM41B, SLC25A26, RAB40C, MMD, C1orf198,
RBM33, CARHSP1, ATP6V1G2-DDX39B, FAM117B, TRIM62, ZNF320, CTC1, FSAF1, QRICH2, ANKS6, PARGP1, IGSF3, LSS, MYO1B, MYH7B, ISYNA1, MIR3661, SNORD45C, INCENP, SLFNL1, RCBTB1, PMEL, AGFG1, NUP98, AUH,
DDAH2, UNC5B, C12orf43, RAD54L, TMEM198B, EPN2, SERHL2, ZNF8, STX18-AS1, LOC284009, SNX2, ENO3, WDR26, LINC00999, SSBP3, QRSL1, DPY19L3, PTPN14, UCHL3, MIR1254-1, SET, NDEL1, KCNQ1OT1, NNAT, ZNF816-ZNF321P,
EPPK1, SUPT6H, ARID1B, PSMB6, LINC01347, SLC46A1, YES1, MIR4641, B4GALT6, NKD1, RNF43, TSC22D2, HEY1, WSB1, ZNF500, AP1G2, RBM7, ZNF124, HIPK1, NR2F6, FKRP, ZNF692, DHX33, ZNF749, CILP2,
UPK2, FRS2, ARMC8, SDHAP1, TVP23C-CDRT4, ZNF550, ZNF579, SIAH2, APOBEC3F, GFPT1, ATP6V1B1, FARP1, PLXNA2, ACBD3, MYO18A, TLE3, PFKFB2, BICD1, PRRC2A, WTAP, GNA12, IGDCC4, SNORA17B, SERPINH1, SNORA18,
ADGRF3, ZNF670, DLGAP1-AS2, YTHDF1, CRLF3, KIAA1549, CHKA, DHCR7, REXO1, LARGE2, NUCLEOLIN, HDHD3, ACTMAP, RASGRF1, SCAI, KIAA0040, DOCK1, OCLN, MSH2, CDADC1, UBR2, COG7, SPAG7, PLCB4, DESI2,
RRS1, TMEM181, ZNF503, FUBP1, TEX10, EIF4E2, LOC100130357, PINK1, SPRING1, NOMO2, CHD1, PLEKHA8P1, MRPL3, ANKRD6, CARD14, ZSCAN12P1, ZNF668, CAMSAP3, SORBS1, HNRNPH3, APOC1, ZNF223, ENDOD1, ZNF678, SNORD65,
MYO1F, ATF7IP, NOXO1, ZNF263, NABP1, ZSCAN20, RMP64, DOC2A, TIAL1, ARAP1, TEAD2, AUNIP, RPS26, POLD1, OPA3, TTC9C, MBD4, SIN3B, MIR4775, CHD7, RANBP10, ZSWIM8, PPT1, TMEM102, SNORA65,
PGAP2, PPM1J, LOC100129104, FTH1P3, HIF1AN, ZC3H11A, TP53TG5, CHD8, NUDT4B, SLC29A3, DLEU1, ZSWIM8-AS1, NAALAD2, EVA1B, HAP1, RNF40, ATAD5, DIAPH3, HNRNPA1L2, HELB, AKIRIN1, RABEP2, MTA3, AIRIM, REEP1,
TESK2, CYB5B, ANGEL1

Low expression (446):
ZC3H7B, LANCL1, ZBED11, MBLAC2, IER3IP1, MARCHF5, ZNF546, VPS29, ANKRD36C, TTLL11, SPCS1, AK3, TRAF1, LSM8, CRYL1, THAP5, ATP6V1E2, MIR4667, DENND11, PORCN, STK39, TIFA, BTN3A1, SNX25, DHFR2,
ANKRD36, MEGF9, MBD2, PEX11B, KLLN, CHMP6, RFESD, NDUFA1, TLE5, GLT8D1, RWDD4, MANEA, HPF1, POLR3GL, MESP1, MMEL1, MVB12B, PRIMPOL, ENTPD3-AS1, TLCD3B, IRF2, SAP30, LRP2BP, RAD9B, CYB5D2,
TTLL1, BTN3A3, COX7B, ANKRD37, FAHD2CP, FLJ37201, PHYH, ATP5PD, MAPK11, UBE2A, TERF2IP, PSME1, MOB3A, CAPS2, FBXO8, CFAP53, NSUN3, SMKR1, F8, SLC66A2, BRIP1, C18orf32, BST1, NMI, TMED2,
PTEN, DPM3, FBXO43, C4orf33, PBX3, HYKK, VPS37D, POLR3G, STX10, TK2, SKA2, TM9SF3, IFIT5, PGK1, MACIR, FN3KRP, SRI, NDUFS4, CFAP36, FAM227B, PARP14, TESK1, GNB2, GUSB, GLUD2,
SESTD1, AMZ2, SHC4, CFAP97, NDUFAF3, DAZAP2, TRAPPC11, RBM43, AGA, CMC4, NDUFA5, GPAT2, NOX1, NLRC5, E2F7, GLUD1, CCDC171, WHAMMP1, DENND4A, ALPK1, COXFA4, RPS27L, CDKN2C, HIPK2, NDUFA6,
PRXL2B, GOLM2, APPBP2, FAS, MEF2A, CD274, AGPAT3, TRANK1, ZCWPW2, SSR4, SAMTOR, TMEM8B, ZFYVE28, FLJ41757, PPP3CA-DT, BTN3A2, CCDC159, DCTN6, ETFBKMT, ZBED8, LRFN3, NDUFB6, SCAMP5, CABP7, TRIM25,
FBXL5, BMERB1, RELA, EXOC3-AS1, PIN4, AP2B1, PXMP2, DDX60L, KIF11, MIEN1, GNPDA2, B2M, LYSMD2, SPOP, CETN3, C1orf53, UBC, SATL1, IFIH1, GCA, EMD, GALNT1, MAT2B, DECR1, TRIM36,
SOD1, LIPA, PSMB8-AS1, SLAIN2, PCDHB9, TAPBP, ZC2HC1A, VAMP4, SPDYE3, NFYB, UBE2G1, TMEM267, TP53TG1, CKLF-CMTM1, PDZD11, MCTS1, MRPL33, LNPK, ARL6IP4, TMEM121, CROT, AGAP2-AS1, TSPAN33, IQCH, RAB40B,
RPS20, KLHL8, DCK, KANSL1-AS1, LOC257396, POMZP3, FRG1, CKLF, TMEM248, UQCRB, TTC33, TBXAS1, TEX261, NDUFA12, MTCP1, NNT-AS1, CENPU, BRK1, FBH1, SEC11C, WASHC3, APOOL, NUDT18, PARP12, RAP1GDS1,
PIGZ, DUT, CCDC25, SNORA50C, COX6C, KDSR, SPRYD3, ASH2L, CISD2, NEO1, INTS14, NSD3, CERK, MINPP1, FBXL9P, PRKAA1, PBK, CENPM, SCMH1, CAPZA2, CEP55, PARP16, PSMB9, ZC3HAV1, NTAN1,
DENND1B, ARL2BP, TATDN1, ATAD1, FOXP1, SLC25A40, MFSD2A, CRADD, DENND6A, ZDHHC16, C16orf95, NDUFB5, DGKH, HECTD2, TLCD3A, COX8A, TAF9B, ING2, CAMK2D, EIF1, RPP30, SEC14L2, HHEX, SUB1, MZT2B,
TCTN1, BLVRA, TBC1D12, EMC7, FBXO15, RP9P, CADPS2, ZBTB20, LOC100130691, ATP5PF, LGALS8-AS1, RPL17-C18orf32, PEX39, HINT1, IMMP2L, CYLD, LPGAT1, APOL3, ETFRF1, ARPC3, FYTTD1, DIPK2A, PRRT3, CDKN1B, LOC100506844,
KATNBL1P6, FRA10AC1, CEP44, TLR1, LOC100506679, ZNF561-AS1, MED7, SH3BGRL, CLCN3, NFIA, PLGRKT, PDK3, PPM1E, UBR7, GRB2, ROM1, TMEM65, NEK1, ZHX1, C1GALT1C1, UPRT, DNAJC12, SNX17, DAPK2, DUSP19,
MFSD6, UBL5, ATP5ME, EID1, AKT1, SAMD9, PSMB8, SEC61G, RPL39, IRX5, IFI35, PCYOX1L, TMEM187, CD99L2, SPCS3, SNAPIN, TLDC2, EEF1AKMT1, MAP3K2, PHF19, CDK17, CATSPER2P1, GKAP1, NDUFB1, PSMD10,
AP1M1, RPL23AP53, NUDT6, IFIT1, CABLES2, ZNF747, PRKCE, DDX60, SUMO2, TCHP, CLGN, C9orf72, PDK2, DTWD1, JOSD1, CHSY1, TRIM69, MLKL, EMC6, ZCRB1, MIR3614, CPS1, CAMK2N2, MTMR7, NABP2,
PPP3CA, RBL2, STAC2, COX7A2, FAM135A, DYRK4, CD72, GLIPR1L1, ENY2, GPHN, ZNF132, APOO, ZMAT5, PNPO, RLIG1, LOC100506753, PAX6, PCDHB10, ST7-OT3, MBTPS2, IL15RA, NEIL2, LCOR, LOC390806, RNU7-1,
ENTPD3, UHMK1, DGKE, ASF1B, TCF19, AMDHD1, CCZ1, ZNF25, BCL2, ACSL1, OAS1, IFIT2, SLC35E1, LIAT1, ZNF367, INTS2, ATP5MK, PELI3, SLC30A9, GTF2IRD1P1, PCLO, LOC100652758, SLC9B2, FOXD2-AS1, TCF12,
CDKN2AIP, FGFR1, ATP11B, UBA52, MBNL1, PLP2, ZNF658, FECH, CDKN2D, CNP, HMGN5, SLC12A2-DT, ITFG1, ZXDA, HLA-C, GABARAPL2, BEND7, FAM111A, STMP1, TAPT1, TCEAL1
